NALOXONE BENZOYLHYDRAZONE
Homo sapiens, Probes & Drugs

Targets (7):
- CYP3A4 (cytochrome P450 family 3 subfamily A member 4): biochemical pActivity 4.8
- BLM (BLM RecQ like helicase): biochemical pActivity 4.1
- ALOX15 (arachidonate 15-lipoxygenase): biochemical pActivity 4.4
- PTPN11 (protein tyrosine phosphatase non-receptor type 11): biochemical pActivity 4.25
- OPRK1 (opioid receptor kappa 1): partial agonist; biochemical pActivity 9.5
- LMNA (lamin A/C): biochemical pActivity 5.25
- OPRM1 (opioid receptor mu 1): antagonist; biochemical pActivity 8.45
